# KDM2A (lysine demethylase 2A)

Organism: Homo sapiens
Source: ChEA3 tissue library, pancreas
Content: genes co-expressed with the factor in samples of this tissue

Co-expressed genes (300):
CRAMP1, PRRC2A, MPRIP, DIDO1, CNOT3, SUPT6H, CTTN, SRCAP, TAF4, BCL9L, LARP1, ATF6B, MYEOV, ATXN2L, P2RY2, MORC2, TANC1, CREBBP, ZNF142, ZNF384, IFNWP19, INPPL1, TRIM25, UBN1, DHX16,
PPRC1, CAPN1, ANKS6, CANT1, SART1, SMPD4, AHNAK2, PHF12, XPO6, PXN, TRAF3, SEPTIN9, SOX13, TPD52L2, RP11-1166P10.1, BMAL2, HCFC1, TTLL4, BAG6, TRIM26, IL18, PLCD3, ZBTB12, SKIC2, EP400,
CCDC85C, ZNF512B, MICALL1, NAA40, PCNX3, SLC38A1, ITGA6, MYO19, TAP2, KMT2D, RNF31, ABCC1, RPTOR, GGA3, ASXL1, ARID1A, ARHGEF10, TCF20, ITPR3, TRIM28, TTC7A, ANO1, LPCAT2, ABTB2, DELE1,
MEAK7, FBRS, ASAP2, ARAP3, DVL3, NUMA1, AFAP1L2, MUS81, DLG5, ELF4, FLII, ZNFX1, RARG, AKT1, C15orf62, MYO1C, SIPA1, TTC31, HDAC7, PPFIA1, ZC3H7B, FOXK2, EPHA2, MT-ND4, TCF19,
PAQR4, MYO18A, HMGXB3, SKI, TAF15, DDX39B, KCTD5, SF1, DPP9, RIPOR1, RP11-274B21.4, RP11-989E6.13, POLR2A, GBF1, SRRM2, EGFR, GPR153, PLCB3, NFRKB, SLC4A2, UPF1, RP11-667M19.9, ARHGAP23, RELT, MEN1,
FAM111A, DDX12P, TJAP1, SYVN1, ITPRID2, RPS6KA4, DNASE1L1, PATL1, PLXNA1, LIMK1, PPP6R1, SMARCC2, ARHGEF2, ITGA3, LAMA5, E2F7, MED12, RPRD1B, MOGS, CCDC9B, PITPNM1, GMEB2, MTMR1, CASP2, UNC13D,
GTF2H4, GCN1, MYADM, DDX11, TRAF7, PRR12, HNRNPUL1, PRAG1, ARHGEF19, OR7E4P, SNX8, MAML1, SLC44A2, RASAL2, PACS1, PEAR1, ABCF1, FOXM1, EIF4G1, E2F1, MOV10, ANKRD52, CHERP, CDC42BPB, C11orf68,
GTF3C2, NDOR1, KIF7, RP11-22B23.1, TOX2, IRAK1, NPLOC4, SAP130, AP2A1, PIAS3, SAMD10, NRG1, SMAD3, GRK2, SULF2, DGCR8, RP11-686D22.3, JDP2, DNMT1, PKP4, SPINDOC, MGAT4B, TBC1D10B, NUP62, ZNF341,
NACC1, PLEKHA7, ALG1L6P, PLEC, ACTN4, DDX42, XRCC3, C13orf42, PABPC1L, CLCF1, SCEL, ZDHHC5, MARVELD1, HELZ2, SLC4A11, UNKL, EDC4, AJUBA, TNPO2, ZDHHC7, BDNF, SSH3, CALHM3, SRRT, HNRNPA1P33,
AC138969.4, CARD11, SETD1B, PPP5C, UBQLN4, DHX38, TET3, FERMT1, CPT1A, ABCD1, MED15, ZNF335, PROB1, FLNB, PKM, ZBTB45P1, KHSRP, ZNF646, ARAP1, CEP250, DHRS9, EHD2, MBOAT1, RAVER1, AC013268.3,
ADAM15, RELA, DENND3, SP1, G6PD, ATN1, EHBP1L1, ITGBL1, EHMT2, MTCL2, OSBPL3, HNRNPUL2, ITPK1, DENND4B, IKBKE, PTBP1, KANSL3, PPIL2, POM121, MT-CO1, TRIM14, AMIGO2, SLC1A5, DCBLD2, CALHM2,
IKBKG, CPSF7, RHOF, ZNF598, STYK1, PARP14, PPP1R9B, FLYWCH1, INCENP, SERTAD2, VARS1, OGDH, PHRF1, DOCK5, TMEM184B, JRK, MCM5, MAPK12, IER5, MYO9B, DTX2, U2AF2, LIG1, PKMYT1, MYOF
